# PRKCQ (protein kinase C theta)

Organism: Homo sapiens
Source: PTMsigDB
Category: kinase substrate sites from in vitro kinase-to-phosphosite screens

Substrates and sites (35):
- ATP5F1A (ATP synthase F1 subunit alpha): S176
- CAT (catalase): S517; T511
- DNPH1 (2'-deoxynucleoside 5'-phosphate N-hydrolase 1): S28
- EIF3E (eukaryotic translation initiation factor 3 subunit E): S442
- EIF3J (eukaryotic translation initiation factor 3 subunit J): S159
- H1-2 (H1.2 linker histone, cluster member): S2; T4
- HNRNPK (heterogeneous nuclear ribonucleoprotein K): S396
- HSPA8 (heat shock protein family A (Hsp70) member 8): S153
- HSPA9 (heat shock protein family A (Hsp70) member 9): S200
- HSPD1 (heat shock protein family D (Hsp60) member 1): S67; T61
- HYPK (huntingtin interacting protein K): S65
- KRT18 (keratin 18): S93
- LSM14B (LSM family member 14B): S349
- MAP7 (microtubule associated protein 7): S136
- MYH9 (myosin heavy chain 9): S1915; S1916
- NUSAP1 (nucleolar and spindle associated protein 1): S347
- OSTF1 (osteoclast stimulating factor 1): S202
- PKM (pyruvate kinase M1/2): T80
- PRDX1 (peroxiredoxin 1): S126
- PRDX2 (peroxiredoxin 2): S112
- PRKCQ (protein kinase C theta): S560; S198; S570
- PRRC2A (proline rich coiled-coil 2A): S456
- RPL27A (ribosomal protein L27a): S106
- RPS4X (ribosomal protein S4 X-linked): S204
- SERBP1 (SERPINE1 mRNA binding protein 1): S199; S202
- SF1 (splicing factor 1): S14
- SFPQ (splicing factor proline and glutamine rich): S283
- SND1 (staphylococcal nuclease and tudor domain containing 1): S785
- SNRPC (small nuclear ribonucleoprotein polypeptide C): S19
- SRRT (serrate, RNA effector molecule): S385
- STAT1 (signal transducer and activator of transcription 1): S2
- SVIP (small VCP interacting protein): S46
- TPI1 (triosephosphate isomerase 1): T205
- UBAP2L (ubiquitin associated protein 2 like): S845
- WDR26 (WD repeat domain 26): S123
